# numa1

Organism: Homo sapiens
Source: Harmonizome dataset GeneRIF Biological Term Annotations
Set type: biological term
Association: gene-biological term associations from literature-supported statements describing functions of genes
Measurement: association by literature curation

nuclear mitotic apparatus protein 1. This gene encodes a large protein that forms a structural component of the nuclear matrix. The encoded protein interacts with microtubules and plays a role in the formation and organization of the mitotic spindle during cell division. Chromosomal translocation of this gene with the RARA (retinoic acid receptor, alpha) gene on chromosome 17 have been detected in patients with acute promyelocytic leukemia. Alternative splicing results in multiple transcript variants. [provided by RefSeq, Nov 2013] (NCBI Entrez Gene Database, 4926)

Genes (4):
- BRAP (BRCA1 associated protein)
- SYNE2 (spectrin repeat containing nuclear envelope protein 2)
- NUMA1 (nuclear mitotic apparatus protein 1)
- HMG20A (high mobility group 20A)
